Organism: Homo sapiens
Source: Human Phenotype Ontology gene annotations

Genes with this phenotype in their diseases (8):
- CDH2 (cadherin 2): agenesis of corpus callosum, cardiac, ocular, and genital syndrome (OMIM:618929, 2/9)
- DCC (DCC netrin 1 receptor): gaze palsy, familial horizontal, with progressive scoliosis, 2 (OMIM:617542, 2/4)
- L1CAM (L1 cell adhesion molecule): X-linked complicated corpus callosum dysgenesis (OMIM:304100)
- LMNB2 (lamin B2): progressive myoclonic epilepsy type 9 (OMIM:616540, 1/2)
- MAN2C1 (mannosidase alpha class 2C member 1): congenital disorder of deglycosylation 2 (OMIM:619775, 1/5)
- PLCH1 (phospholipase C eta 1): holoprosencephaly 14 (OMIM:619895, 1/4)
- RNU4ATAC (RNA, U4atac small nuclear): microcephalic osteodysplastic primordial dwarfism type I (OMIM:210710, 1/10)
- SNAPIN (SNAP associated protein): neurodevelopmental disorder with structural brain abnormalities and craniofacial abnormalities (OMIM:621393, 1/1)

Phenotype: Interhemispheric cyst
Cystic collection (sac-like, fluid containing pocket of membranous tissue) located in the interhemispheric fissure, with or without communication with the ventricular system.
Identifier: HP:0032327
Parent terms: is a Abnormal subarachnoid space morphology
